PMC3102668-pone.0019774.s020.xls-LT2 Vs LT1-up Regulation-Human Gene
Homo sapiens, Enrichr library Rummagene signatures

Study: PMC3102668
Set type: gene sets mined from supplementary tables of open-access papers
Resource: https://rummagene.com/

Labelled up (33):
ADAMTS20 ANGPTL6 ARL6IP5 ARPC1B ASNS CASP4 CASP5 CASP8 CDO1 EIF2A FERMT2 FLNC GOPC GPC3 GPD1L HACD1 HSPB2 HSPB3 KDR MLX MYH3 MYOM1 NUP85 PACSIN3 RRAGC
SLC31A2 STRAP SYPL1 TMED2 TRIP12 UQCRFS1 UQCRFS1P1 USP9X
